# hypoglycemic coma

Organism: Homo sapiens
Source: Harmonizome dataset HPO Gene-Disease Associations
Set type: phenotype
Association: gene-phenotype associations by mapping disease genes to disease phenotypes
Measurement: association by data aggregation

Genes (9):
ABCC8, ETFA, ETFB, ETFDH, GCK, GLUD1, HADH, INSR, SLC16A1

Link: http://compbio.charite.de/hpoweb/showterm?id=HP:0001325
